Gene list: nuclear export
Organism: Homo sapiens
Source: Harmonizome dataset GO Biological Process Annotations 2025
Set type: biological process
Association: gene-biological process associations from curated gene annotations
Measurement: association by literature curation
The directed movement of substances out of the nucleus. (Gene Ontology, GO_0051168)
Link: http://amigo.geneontology.org/amigo/term/GO:0051168

Genes (51):
- STRADB (STE20 related adaptor beta)
- STRADA (STE20 related adaptor alpha)
- NUP42 (nucleoporin 42)
- XPO6 (exportin 6)
- TPR (translocated promoter region, nuclear basket protein)
- CCHCR1 (coiled-coil alpha-helical rod protein 1)
- XPO1 (exportin 1)
- RANBP2 (RAN binding protein 2)
- XPO5 (exportin 5)
- RNASE7 (ribonuclease A family member 7)
- RANBP17 (RAN binding protein 17)
- EGR2 (early growth response 2)
- DESI2 (desumoylating isopeptidase 2)
- PKD1 (polycystin 1, transient receptor potential channel interacting)
- NUP62 (nucleoporin 62)
- UBE2I (ubiquitin conjugating enzyme E2 I)
- ADAR (adenosine deaminase RNA specific)
- TGFB1 (transforming growth factor beta 1)
- CHORDC1 (cysteine and histidine rich domain containing 1)
- NUP214 (nucleoporin 214)
- RANBP3L (RAN binding protein 3 like)
- NUP155 (nucleoporin 155)
- NPAP1 (nuclear pore associated protein 1)
- ALYREF (Aly/REF export factor)
- POM121L2 (POM121 transmembrane nucleoporin like 2)
- SMURF1 (SMAD specific E3 ubiquitin protein ligase 1)
- CALR (calreticulin)
- ATXN1 (ataxin 1)
- ANKLE1 (ankyrin repeat and LEM domain containing 1)
- DDX39A (DExD-box helicase 39A)
- RANBP3 (RAN binding protein 3)
- MALT1 (MALT1 paracaspase)
- WASHC4 (WASH complex subunit 4)
- HNRNPA1 (heterogeneous nuclear ribonucleoprotein A1)
- POM121C (POM121 transmembrane nucleoporin C)
- LSG1 (large 60S subunit nuclear export GTPase 1)
- NUP188 (nucleoporin 188)
- NEMF (nuclear export mediator factor)
- RAN (RAN, member RAS oncogene family)
- CDKN1B (cyclin dependent kinase inhibitor 1B)
- RANGAP1 (Ran GTPase activating protein 1)
- RITA1 (RBPJ interacting and tubulin associated 1)
- NUP98 (nucleoporin 98 and 96 precursor)
- XPO7 (exportin 7)
- NUTF2 (nuclear transport factor 2)
- CSE1L (chromosome segregation 1 like)
- POM121 (POM121 transmembrane nucleoporin)
- RBM33 (RNA binding motif protein 33)
- NUP153 (nucleoporin 153)
- XPO4 (exportin 4)
- DDX39B (DExD-box helicase 39B)
